Phenotype: Elevated circulating sitosterol concentration
Species: Homo sapiens
Database: Human Phenotype Ontology gene annotations
Description: An increased concentration of beta-sitosterol in the blood circulation.
Identifier: HP:0033341
Synonyms: Elevated circulating beta-sitosterol concentration
Parent terms: is a Abnormal circulating lipid concentration

Genes with this phenotype in their diseases (2):
- ABCG5 (ATP binding cassette subfamily G member 5): sitosterolemia 2 (OMIM:618666); Sitosterolemia (ORPHA:2882, frequent)
- ABCG8 (ATP binding cassette subfamily G member 8): Sitosterolemia (ORPHA:2882, frequent); sitosterolemia 1 (OMIM:210250)
